dlg1
Homo sapiens, Harmonizome dataset GeneRIF Biological Term Annotations

discs, large homolog 1 (Drosophila). This gene encodes a multi-domain scaffolding protein that is required for normal development. This protein may have a role in septate junction formation, signal transduction, cell proliferation, synaptogenesis and lymphocyte activation. Several alternatively spliced transcript variants encoding different isoforms have been described for this gene, but the full-length nature of some of the variants is not known. [provided by RefSeq, Feb 2011] (NCBI Entrez Gene Database, 1739)

Set type: biological term
Association: gene-biological term associations from literature-supported statements describing functions of genes
Measurement: association by literature curation

Genes (19):
- MAP2K2 (mitogen-activated protein kinase kinase 2)
- LIN7C (lin-7 cell polarity scaffold C)
- MPP7 (MAGUK p55 scaffold protein 7)
- MARCHF2 (membrane associated ring-CH-type finger 2)
- RPS4Y1 (ribosomal protein S4 Y-linked 1)
- NET1 (neuroepithelial cell transforming 1)
- SCRIB (scribble planar cell polarity protein)
- PAK2 (p21 (RAC1) activated kinase 2)
- PRKCA (protein kinase C alpha)
- XIST (X inactive specific transcript)
- LIN7A (lin-7 cell polarity scaffold A)
- TGFA (transforming growth factor alpha)
- APC (APC regulator of Wnt signaling pathway)
- MAGI1 (membrane associated guanylate kinase, WW and PDZ domain containing 1)
- CDH1 (cadherin 1)
- EZR (ezrin)
- DLG1 (discs large MAGUK scaffold protein 1)
- DDX3Y (DEAD-box helicase 3 Y-linked)
- RHOA (ras homolog family member A)
